# pernicious anemia

Organism: Homo sapiens
Source: Harmonizome dataset DISEASES Text-mining Gene-Disease Association Evidence Scores
Set type: disease
Association: gene-disease associations from automated text-mining of biomedical literature
Measurement: association by text-mining

OMIM mapping confirmed by DO. [SN]. (Human Disease Ontology, DOID_13381)

Genes (73):
CBLIF, GAST, TCN2, CBL, TCN1, CHGA, AIRE, TGM5, ATP4A, ATP12A, CLYBL, DNAH8, CD79A, TG, SST, PGA4, PGA3, TPO, GAD2, MTR, MEN1, MMUT, GYPC, MS4A3, RPAP3,
TF, HLA-DRB1, STN1, FUT6, PRMT2, RPA2, RAD51B, ATP11A, CCKBR, ORM1, KRT84, FTL, FTH1, PTPN3, MMD, MINK1, ENO2, FUT2, NUDT10, CALCA, NAAA, INS, CD4, LMAN1, SIM2,
RAET1E, PIGA, ITGB3, CSN1S1, GNMT, PPY, CPA6, DDC, ABO, GGH, HLA-DRB5, STING1, TNFRSF4, TOB1, HLA-C, SLC25A20, WDR11, TYMS, PGC, SI, F2, CD80, SERPINB2
